# GATA4 (GATA binding protein 4)

Organism: Homo sapiens
Source: TransmiR v3, ChIP-seq

Level 1: binding at a predicted promoter (289):
hsa-mir-6513, hsa-mir-11401, hsa-mir-6074, hsa-mir-500b, hsa-mir-9851, hsa-mir-3614, hsa-mir-6883, hsa-mir-4312, hsa-mir-6784, hsa-mir-577, hsa-mir-4648, hsa-mir-6738, hsa-mir-4669, hsa-mir-486-1, hsa-mir-4470, hsa-mir-8082, hsa-mir-2116, hsa-mir-3184, hsa-mir-1303, hsa-mir-190b, hsa-mir-4472-2, hsa-mir-106b, hsa-mir-6799, hsa-mir-6129, hsa-mir-27b,
hsa-mir-4711, hsa-mir-3619, hsa-mir-6829, hsa-mir-30a, hsa-mir-501, hsa-mir-29c, hsa-mir-125a, hsa-mir-1237, hsa-mir-4269, hsa-mir-3675, hsa-mir-639, hsa-mir-4777, hsa-mir-188, hsa-let-7a-3, hsa-mir-320c-2, hsa-mir-548z, hsa-mir-378h, hsa-mir-10400, hsa-mir-4519, hsa-mir-658, hsa-mir-212, hsa-mir-4676, hsa-mir-4258, hsa-mir-4441, hsa-mir-6775,
hsa-mir-7109, hsa-mir-759, hsa-mir-3913-1, hsa-mir-3148, hsa-mir-5087, hsa-mir-4672, hsa-mir-24-1, hsa-mir-5192, hsa-mir-4503, hsa-mir-10395, hsa-mir-335, hsa-mir-25, hsa-mir-320e, hsa-mir-582, hsa-mir-5703, hsa-mir-200c, hsa-mir-548e, hsa-mir-12119, hsa-mir-8085, hsa-mir-3688-1, hsa-mir-3913-2, hsa-mir-4477a, hsa-mir-132, hsa-mir-1243, hsa-mir-4440,
hsa-mir-3193, hsa-mir-29b-2, hsa-mir-1279, hsa-mir-4763, hsa-mir-5187, hsa-mir-4438, hsa-mir-29b-1, hsa-mir-3648-2, hsa-mir-4710, hsa-mir-663a, hsa-mir-4678, hsa-mir-1537, hsa-mir-4695, hsa-mir-3929, hsa-mir-4660, hsa-mir-4677, hsa-mir-3155a, hsa-mir-6842, hsa-mir-4322, hsa-mir-6077, hsa-mir-6759, hsa-mir-12115, hsa-mir-6081, hsa-mir-660, hsa-mir-548s,
hsa-mir-4638, hsa-mir-561, hsa-mir-5191, hsa-mir-642b, hsa-mir-4536-1, hsa-mir-3197, hsa-mir-372, hsa-mir-12135, hsa-mir-5194, hsa-mir-8076, hsa-mir-3145, hsa-mir-7846, hsa-mir-7150, hsa-mir-548c, hsa-mir-361, hsa-mir-4526, hsa-mir-3198-2, hsa-mir-1302-10, hsa-mir-6773, hsa-mir-466, hsa-mir-150, hsa-mir-22, hsa-mir-874, hsa-mir-4708, hsa-mir-4296,
hsa-mir-6785, hsa-mir-564, hsa-mir-12136, hsa-mir-7973-2, hsa-mir-3976, hsa-mir-5197, hsa-mir-33b, hsa-mir-4802, hsa-mir-4761, hsa-mir-6724-3, hsa-mir-7849, hsa-mir-1271, hsa-mir-9898, hsa-mir-8075, hsa-mir-603, hsa-mir-6772, hsa-mir-4796, hsa-mir-4530, hsa-mir-4286, hsa-mir-93, hsa-mir-10396a, hsa-mir-6796, hsa-mir-7844, hsa-mir-4793, hsa-mir-3074,
hsa-mir-29a, hsa-mir-4466, hsa-mir-601, hsa-mir-502, hsa-mir-3671, hsa-mir-6797, hsa-mir-339, hsa-mir-3194, hsa-mir-5698, hsa-mir-6806, hsa-mir-4716, hsa-mir-1302-2, hsa-mir-5690, hsa-mir-3650, hsa-mir-8086, hsa-mir-345, hsa-mir-4521, hsa-mir-6734, hsa-mir-2355, hsa-mir-6827, hsa-mir-4632, hsa-mir-4693, hsa-mir-141, hsa-mir-7107, hsa-mir-4522,
hsa-mir-548n, hsa-mir-3142, hsa-mir-3688-2, hsa-mir-3156-3, hsa-mir-1290, hsa-mir-548ax, hsa-mir-6721, hsa-mir-562, hsa-mir-505, hsa-mir-4736, hsa-mir-3681, hsa-mir-1184-1, hsa-mir-3927, hsa-mir-4418, hsa-mir-12130, hsa-mir-4289, hsa-let-7e, hsa-mir-4659a, hsa-mir-1257, hsa-mir-9-1, hsa-mir-4487, hsa-mir-4452, hsa-mir-4701, hsa-let-7g, hsa-mir-6849,
hsa-mir-6868, hsa-mir-568, hsa-mir-12126, hsa-mir-6740, hsa-mir-378j, hsa-mir-5696, hsa-mir-362, hsa-mir-3158-1, hsa-mir-6132, hsa-mir-101-1, hsa-mir-620, hsa-mir-1203, hsa-mir-606, hsa-mir-593, hsa-mir-23b, hsa-mir-3119-2, hsa-mir-10525, hsa-mir-5093, hsa-mir-1302-3, hsa-mir-5186, hsa-mir-219a-1, hsa-mir-3160-1, hsa-mir-939, hsa-mir-6124, hsa-mir-6833,
hsa-mir-2467, hsa-mir-6745, hsa-mir-1234, hsa-let-7b, hsa-mir-760, hsa-mir-7160, hsa-mir-548ac, hsa-mir-4302, hsa-mir-6789, hsa-mir-550b-1, hsa-mir-548q, hsa-mir-3150b, hsa-mir-1913, hsa-mir-26b, hsa-mir-142, hsa-mir-6744, hsa-mir-12128, hsa-mir-9986, hsa-mir-10a, hsa-mir-6777, hsa-mir-3178, hsa-mir-1200, hsa-mir-5699, hsa-mir-3133, hsa-mir-3680-2,
hsa-mir-7151, hsa-mir-146a, hsa-mir-4644, hsa-mir-10523, hsa-mir-6859-2, hsa-mir-1227, hsa-mir-1305, hsa-mir-130a, hsa-mir-4308, hsa-mir-615, hsa-mir-628, hsa-mir-371a, hsa-mir-3191, hsa-mir-5586, hsa-mir-4794, hsa-mir-1538, hsa-mir-5190, hsa-mir-8079, hsa-mir-1301, hsa-mir-1469, hsa-mir-7-3, hsa-mir-1231, hsa-mir-99b, hsa-mir-4498, hsa-mir-548u,
hsa-mir-5584, hsa-mir-500a, hsa-mir-532, hsa-mir-6730, hsa-mir-3132, hsa-mir-3183, hsa-mir-371b, hsa-mir-3202-1, hsa-mir-614, hsa-mir-551a, hsa-mir-373, hsa-mir-6529, hsa-mir-4664, hsa-mir-5693

Level 2: binding at a promoter supported by high-throughput data (223):
hsa-let-7f-2, hsa-let-7i, hsa-mir-101-2, hsa-mir-103a-2, hsa-mir-1226, hsa-mir-1229, hsa-mir-1236, hsa-mir-1238, hsa-mir-1255a, hsa-mir-1268b, hsa-mir-1273c, hsa-mir-1278, hsa-mir-1287, hsa-mir-1289-1, hsa-mir-1291, hsa-mir-1292, hsa-mir-1293, hsa-mir-1296, hsa-mir-1302-11, hsa-mir-1304, hsa-mir-1307, hsa-mir-1322, hsa-mir-1343, hsa-mir-138-2, hsa-mir-1539,
hsa-mir-1825, hsa-mir-191, hsa-mir-1914, hsa-mir-194-1, hsa-mir-21, hsa-mir-215, hsa-mir-2277, hsa-mir-2278, hsa-mir-26a-2, hsa-mir-2909, hsa-mir-301a, hsa-mir-302a, hsa-mir-302b, hsa-mir-302c, hsa-mir-302d, hsa-mir-30c-1, hsa-mir-30e, hsa-mir-31, hsa-mir-3115, hsa-mir-3121, hsa-mir-3122, hsa-mir-3128, hsa-mir-3136, hsa-mir-3146, hsa-mir-3150a,
hsa-mir-3153, hsa-mir-3157, hsa-mir-3173, hsa-mir-3177, hsa-mir-3189, hsa-mir-3192, hsa-mir-3199-2, hsa-mir-320a, hsa-mir-320b-2, hsa-mir-324, hsa-mir-326, hsa-mir-330, hsa-mir-33a, hsa-mir-3605, hsa-mir-3607, hsa-mir-3646, hsa-mir-3651, hsa-mir-3654, hsa-mir-3655, hsa-mir-3656, hsa-mir-3657, hsa-mir-3662, hsa-mir-367, hsa-mir-3680-1, hsa-mir-3684,
hsa-mir-3909, hsa-mir-3912, hsa-mir-3942, hsa-mir-423, hsa-mir-425, hsa-mir-4263, hsa-mir-4295, hsa-mir-4310, hsa-mir-4315-1, hsa-mir-4315-2, hsa-mir-4434, hsa-mir-4448, hsa-mir-4451, hsa-mir-4459, hsa-mir-4482, hsa-mir-4485, hsa-mir-4489, hsa-mir-4511, hsa-mir-4512, hsa-mir-4517, hsa-mir-4523, hsa-mir-4534, hsa-mir-454, hsa-mir-4639, hsa-mir-4651,
hsa-mir-4653, hsa-mir-4655, hsa-mir-4657, hsa-mir-4663, hsa-mir-4668, hsa-mir-4688, hsa-mir-4706, hsa-mir-4720, hsa-mir-4721, hsa-mir-4723, hsa-mir-4749, hsa-mir-4750, hsa-mir-4773-1, hsa-mir-4779, hsa-mir-4782, hsa-mir-4786, hsa-mir-4804, hsa-mir-491, hsa-mir-499a, hsa-mir-5001, hsa-mir-5006, hsa-mir-5009, hsa-mir-5089, hsa-mir-5091, hsa-mir-5094,
hsa-mir-544b, hsa-mir-548o-2, hsa-mir-550a-1, hsa-mir-554, hsa-mir-555, hsa-mir-558, hsa-mir-5585, hsa-mir-559, hsa-mir-5591, hsa-mir-5692b, hsa-mir-5695, hsa-mir-5697, hsa-mir-5706, hsa-mir-576, hsa-mir-5787, hsa-mir-580, hsa-mir-581, hsa-mir-584, hsa-mir-586, hsa-mir-589, hsa-mir-590, hsa-mir-591, hsa-mir-600, hsa-mir-6070, hsa-mir-6079,
hsa-mir-612, hsa-mir-6125, hsa-mir-616, hsa-mir-619, hsa-mir-621, hsa-mir-623, hsa-mir-625, hsa-mir-627, hsa-mir-629, hsa-mir-630, hsa-mir-632, hsa-mir-636, hsa-mir-637, hsa-mir-643, hsa-mir-647, hsa-mir-6512, hsa-mir-6514, hsa-mir-6516, hsa-mir-659, hsa-mir-6719, hsa-mir-6728, hsa-mir-6735, hsa-mir-6739, hsa-mir-6741, hsa-mir-6743,
hsa-mir-6747, hsa-mir-6748, hsa-mir-6763, hsa-mir-6766, hsa-mir-6769b, hsa-mir-6774, hsa-mir-6780a, hsa-mir-6801, hsa-mir-6802, hsa-mir-6803, hsa-mir-6804, hsa-mir-6812, hsa-mir-6816, hsa-mir-6820, hsa-mir-6825, hsa-mir-6831, hsa-mir-6834, hsa-mir-6839, hsa-mir-6840, hsa-mir-6843, hsa-mir-6844, hsa-mir-6850, hsa-mir-6859-1, hsa-mir-6859-3, hsa-mir-6866,
hsa-mir-6870, hsa-mir-6872, hsa-mir-6873, hsa-mir-6878, hsa-mir-6887, hsa-mir-6889, hsa-mir-7111, hsa-mir-761, hsa-mir-762, hsa-mir-765, hsa-mir-769, hsa-mir-7851, hsa-mir-7855, hsa-mir-7974, hsa-mir-7976, hsa-mir-8055, hsa-mir-8066, hsa-mir-922, hsa-mir-92b, hsa-mir-935, hsa-mir-937, hsa-mir-95, hsa-mir-98
